SAM complex
Danio rerio, Gene Ontology annotations

A large complex of the mitochondrial outer membrane that mediates sorting of some imported proteins to the outer membrane and their assembly in the membrane; functions after import of incoming proteins by the mitochondrial outer membrane translocase complex.

Identifier: GO:0001401
Synonyms: mitochondrial sorting and assembly machinery complex; TOB complex
Parent terms: is a mitochondrial outer membrane translocase complex
Aspect: cellular component
Evidence codes: IBA biological aspect of ancestor; IEA electronic annotation

Genes annotated directly (1):
- mtx3 (metaxin 3): part of, IEA; IBA
